Tuft cells, Colon
Homo sapiens, singleCellBase

Papers: Mucosal Profiling of Pediatric-Onset Colitis and IBD Reveals Common Pathogenics and Therapeutic Pathways
Tissue: Colon

Markers, PMID 31730855 (36):
- RN
- FGGY (FGGY carbohydrate kinase domain containing)
- MBD6 (methyl-CpG binding domain protein 6)
- AKT2 (AKT serine/threonine kinase 2)
- HMGB1 (high mobility group box 1)
- BNIP3L (BCL2 interacting protein 3 like)
- TMC5 (transmembrane channel like 5)
- AK9 (adenylate kinase 9)
- H1-0 (H1.0 linker histone)
- TMEM45B (transmembrane protein 45B)
- USP22 (ubiquitin specific peptidase 22)
- CTDSP2 (CTD small phosphatase 2)
- TESK2 (testis associated actin remodelling kinase 2)
- ATF7IP2 (activating transcription factor 7 interacting protein 2)
- SMARCA4 (SWI/SNF related BAF chromatin remodeling complex subunit ATPase 4)
- SOS1 (SOS Ras/Rac guanine nucleotide exchange factor 1)
- PLEKHA1 (pleckstrin homology domain containing A1)
- CLDN12 (claudin 12)
- ARID2 (AT-rich interaction domain 2)
- RPS27L (ribosomal protein S27 like)
- PCLO (piccolo presynaptic cytomatrix protein)
- ARGLU1 (arginine and glutamate rich 1)
- EMC10 (ER membrane protein complex subunit 10)
- VSIR (V-set immunoregulatory receptor)
- NUMB (NUMB endocytic adaptor protein)
- GGT7 (gamma-glutamyltransferase 7)
- CHD2 (chromodomain helicase DNA binding protein 2)
- C1RL-AS1 (C1RL antisense RNA 1)
- CD63 (CD63 molecule)
- SIRAL2 (SIR2 antiphage like 2)
- CAMTA2 (calmodulin binding transcription activator 2)
- MBD4 (methyl-CpG binding domain 4, DNA glycosylase)
- MECP2 (methyl-CpG binding protein 2)
- MICAL2 (microtubule associated monooxygenase, calponin and LIM domain containing 2)
- DDX6 (DEAD-box helicase 6)
- VGLL4 (vestigial like family member 4)

Markers, PMID 31730855 (36):
MICAL2, ARID2, CTDSP2, MECP2, MBD6, NUMB, C1RL-AS1, VSIR, EMC10, SOS1, CAMTA2, VGLL4, AK9, ARGLU1, RPS27L, RN, CLDN12, ATF7IP2, CHD2, USP22, BNIP3L, SMARCA4, PCLO, CD63, H1-0,
AKT2, TESK2, SIRAL2, MBD4, TMEM45B, HMGB1, PLEKHA1, DDX6, FGGY, TMC5, GGT7
